# protein deacylation

Organism: Homo sapiens
Source: Harmonizome dataset GO Biological Process Annotations 2023
Set type: biological process
Association: gene-biological process associations from curated gene annotations
Measurement: association by literature curation

The removal of an acyl group, any group or radical of the form RCO- where R is an organic group, from a protein amino acid. (Gene Ontology, GO_0035601)

Genes (21):
HDAC9, ABHD17C, SIRT1, SIRT5, HDAC6, PPT1, SIRT3, HDAC3, ABHD17A, LYPLA1, LYPLA2, ABHD17B, HDAC1, HDAC10, SIRT2, HDAC4, SIRT6, NOTUM, ABHD10, SIRT7, LYPLAL1

Link: http://amigo.geneontology.org/amigo/term/GO_0035601
